# ergothioneine biosynthetic process

Organism: Aspergillus nidulans FGSC A4
Source: Gene Ontology annotations
Aspect: biological process
Evidence codes: IEA electronic annotation

The chemical reactions and pathways resulting in the formation of ergothioneine, a naturally occurring metabolite of histidine with antioxidant properties.

Genes annotated directly (1):
- ANIA_06227 (putative aminotransferase family protein (LolT)): involved in, IEA

Identifier: GO:0052699
Synonyms: (2S)-3-(2-mercapto-1H-imidazol-5-yl)-2-(trimethylazaniumyl)propanoate biosynthetic process; 2-mercaptoergothioneine trimethylbetaine anabolism; 2-mercaptoergothioneine trimethylbetaine biosynthesis; 2-mercaptoergothioneine trimethylbetaine biosynthetic process; 2-mercaptoergothioneine trimethylbetaine formation; 2-mercaptoergothioneine trimethylbetaine synthesis
Parent terms: is a sulfur amino acid biosynthetic process; is a amino-acid betaine biosynthetic process; is a modified histidine biosynthetic process
